GAUAUGU
Mus musculus, miEAA, miRBase Seed family mature

microRNAs (2):
- mmu-miR-190b-5p
- mmu-miR-190a-5p
